Organism: Homo sapiens
Source: Probes & Drugs

Targets (4):
- TEAD1 (TEA domain transcription factor 1): inhibitor
- TEAD3 (TEA domain transcription factor 3): inhibitor
- TEAD2 (TEA domain transcription factor 2): inhibitor
- TEAD4 (TEA domain transcription factor 4): inhibitor

Compound: GNE-7883
